# developmental pigmentation

Organism: Macaca mulatta
Source: Gene Ontology annotations
Aspect: biological process
Evidence codes: IBA biological aspect of ancestor; IEA electronic annotation

The developmental process that results in the deposition of coloring matter in an organism, tissue or cell.

Genes annotated directly: involved in, IEA (4):
BLOC1S6, MITF, TYR, VPS33A

Genes annotated directly: involved in, IBA (5):
- DCT (dopachrome tautomerase)
- EDNRA (endothelin receptor type A)
- EDNRB (endothelin receptor type B)
- HPS5 (HPS5 biogenesis of lysosomal organelles complex 2 subunit 2)
- SLC45A2 (solute carrier family 45 member 2)

Further genes annotated to more specific terms (18):
AP3D1, OCA2, OR51E2, LRMDA, TYRP1, KIT, BLOC1S3, ANKRD27, CITED1, RAB32, AP1M1, HPS3, ATP6AP2, ADAMTS20, ENPP1, RAB38, CD63, AP1G1

Identifier: GO:0048066
Parent terms: is a pigmentation
Child terms with annotated genes: eye pigmentation (7); pigment cell differentiation (18)
